# CDF(analogues of curcumin) + gemcitabine

Organism: Homo sapiens
Source: miEAA, SM2miR mature

microRNAs (3):
hsa-miR-200c-3p, hsa-miR-200b-3p, hsa-miR-21-5p
